Set: AApoAI amyloidosis ORPHA:93560
Species: Homo sapiens
Database: Enrichr library Orphanet Augmented 2021
Set type: genes associated with a disease
Resource: http://www.orphadata.org/

Genes (101):
A1CF, ABCC6P1, ABCG5, ABCG8, ACOT12, ADH6, AFM, AFP, AGXT2, AHSG, ALB, ALDOB, AMBP, APCS, APOA1, APOA2, APOA4, APOA5, APOB, APOC3, APOH, C8A, C8B, C8G, CFHR2,
CFHR5, CPB2, CPN1, CREB3L3, CYP2C19, CYP3A4, ENPP7, F10, F11, F13B, F2, F7, F9, FABP1, FGA, FGB, FGG, FGL1, FTCD, GC, GSTA1, GSTA2, HABP2, HAO1, HPR,
HPX, IGFBP1, ITIH2, ITIH3, KARS1P2, KNG1, MAT1A, MBL2, MOGAT2, MTND4P20, MTTP, NPC1L1, NR0B2, NR1H4, NR1I2, OIT3, OTC, PAH, PLA2G12B, PRAP1, PROC, PRODH2, RBP4, SAA4, SERPINA11,
SERPINA4, SERPINA5, SERPINA6, SERPINA7, SERPINC1, SERPINF2, SLC17A1, SLC17A2, SLC22A7, SLC25A47, SLC28A1, SLC2A2, SLC39A5, SMLR1, SULT2A1, TM4SF4, TM4SF5, TM6SF2, TMEM82, TTR, UGT2A3, UGT2B10, UGT2B27P, UGT2B4, UNC93A,
VTN
